# Endothelial cell, Cardiac atrium

Organism: Homo sapiens
Source: CellMarker 2.0
Tissue: Cardiac atrium
Condition: normal

Marker genes (2):
- VWF (von Willebrand factor): review (PMID 32403949)
- PECAM1 (platelet and endothelial cell adhesion molecule 1): reported as PECAM-1; review (PMID 32403949)

Cell Ontology: CL:0000115
Papers: Transcriptional and Cellular Diversity of the Human Heart. Circulation 2020 (PMID 32403949)
